Gad1
Mus musculus, miEAA, miRTarBase mature

microRNAs (2):
- mmu-let-7b-5p
- mmu-miR-340-5p
